Transcription factor: ZNF684 (zinc finger protein 684)
Species: Homo sapiens
Database: ChEA3 tissue library, upper GI
Content: genes co-expressed with the factor in samples of this tissue

Co-expressed genes (300):
OR10A5, CYCSP52, RPL30P5, CTB-47B11.1, VPS26BP1, TAF7L, CORIN, SFRP2, HMGB1P9, RP11-3B12.4, RPL39P28, SP5, RPL5P28, RP11-347J14.4, BORCS8-MEF2B, TRIM68, ZNF878, PTPN2, TAF13, COL21A1, RPL21P4, KCTD8, LRRC73, KIAA1755, NACAP8,
AC008155.1, ANAPC1P1, AC159540.14, CTSW, ZNF701, ZIC1, RP11-307N16.6, FZD7, IL40, SULF1, ZNF385D, KCNE5, POTEH, PRRT3, RBM46, MTERF4, PDE6B, ZC3H7A, ATF7IP2, GSTT1, POM121L1P, OPRD1, CT55, ATPAF2, TEX13C,
RP11-170M17.2, GSTZ1, GPIHBP1, RNF183, RPL7AP71, MCRIP2P1, AVEN, AC005363.9, TSLIG2, LTBP4, SEPTIN12, SH3KBP1, CCER2, RUNX1, NGFR, GPBP1, IGF2, TWIST1, GALNTL6, RPLP2P1, AOX2P, SPRY1, TXLNB, PLA2G12A, NUDT16L2P,
PCDHB11, ITGB3BP, HIBCH, FAM180A, SYT10, AC005251.3, PLA2G10, LRRTM4, TRAIP, TFR2, GPR83, RPS2P45, AC004754.3, TST, KCNMB4, RP11-134K1.2, ZBED3, CCL2, MPC1, LDLRAD3, SLC7A3, DOK5, RERG, RAP1B, SALL1,
PTN, NTRK3, B3GALNT1P1, ZBP1, SULT1C4, IKZF5, IMMP1L, RP11-558O12.1, GLIS1, CXCR5, SNHG33, NPAP1P2, ARL6, CYP2J2, AXIN2, PES1P2, RP11-576C12.1, NPM1P33, EMP3, TMEM132C, PDGFD, RPS2P39, FAM227A, PWP1, DIRC1,
TBC1D32, ADAMTS10, ZC3HAV1L, RP11-1099M24.8, PPP1R8P1, HAPLN1, PTPDC1, HMGN1, EGFL6, OVCH2, TXK, GSDMA, UBE2CP1, PFDN4, PRR5-ARHGAP8, APOC1, CRTAM, CSPG4P12, CHRNB1, STRA6, CHIAP2, AZIN2, BMS1P15, TNNT2, RP11-592N21.1,
AC004824.1, AC004824.2, RP11-445P17.5, ZNF571, CDH13, HSBP1L1, TMCO6, FANCG, METTL21A, HNRNPDL, RABL3, TFPI2, RP11-177B4.1, FAM133B, RP11-291L22.9, MTND4P30, RP11-193E15.4, PLXDC1, MMP2, PRRG1, FABP3, SLC19A1, CPQ, BCL2L2, RP11-161H23.10,
CXXC1P1, AC018892.9, DOCK8-AS1, ABHD14A-ACY1, ZNF835, CDCA4, RP11-89K11.1, C16orf54, HSPA1A, MRPS18A, CTC-451P13.1, OR1J1, SAMD3, G0S2, RFC5, C16orf95, MMUT, IRF7, POLK, TBC1D12, CCNB3P1, LDB2, MTG1, COL4A5, AZU1,
NR1H3, NKAIN4, PNN, CDC26, MYCBPAP, MTMR2, HAS2, HS3ST5, MYPOP, CTD-2036J7.1, PIP4P1, TRIL, ACY1, GRM1, RP1-292B18.1, CENPM, CXXC1, RP11-390M11.1, MED17, ZNF792, POC5, RNF24, RPL36AP13, CEACAM19, CTCFL,
RARRES2, PRRC1, FOLH1, IL12A, PDGFRB, SERPINE2, COQ8B, FBXO8, RPL29P3, OR11A1, RABL2A, P2RX7, SPOCD1, RBL1, TMEM91, FGFBP3, KRABD5, C17orf67, SLX4, NPTXR, NFYC, BMP5, WDR83, SLC25A53, RPL35AP26,
RPL17P26, GRID1, C4orf46, SHE, RPS3AP5, ATG7, CABP1, FRG1HP, CA14, GFI1B, S1PR2, NLGN1, NEK4, RAD1, ZSCAN10, RNF217, CMTM3, ENPP2, NKRF, CCNB1IP1, RP5-1000K24.2, UBXN1, CTD-3092A11.1, RCE1, GTF2IP11,
MIER2, NFATC4, NPIPB11, CATSPERG, METTL22, RP11-730A19.5, GOSR1, DEK, ZNF34, POMT2, MCC, WASHC3, P4HA1, CTD-2086L14.1, GDPD1, RPS4XP19, ACCS, AGMAT, PDP1, GALT, ATAD1, PARK7, RP11-566K19.12, FBLN7, CENPI
